# steryl-beta-glucosidase activity

Organism: Aspergillus nidulans FGSC A4
Source: Gene Ontology annotations
Aspect: molecular function
Evidence codes: IBA biological aspect of ancestor; IEA electronic annotation

Catalysis of the reaction: cholesteryl-beta-D-glucoside + H2O = D-glucose + cholesterol.

Genes annotated directly (1):
- ANIA_03013 (sterylglucosidase 1): enables, IBA; IEA

Identifier: GO:0050295
Synonyms: steryl-b-glucosidase activity
Parent terms: is a beta-glucosidase activity
